Gene set: r6 part of posteroventral cochlear nucleus
Species: Mus musculus (genes given as human orthologs)
Database: Harmonizome dataset Allen Brain Atlas Adult Mouse Brain Tissue Gene Expression Profiles
Set type: tissue
Association: gene-tissue associations by differential expression of gene across tissues
Measurement: gene expression by in situ hybridization

High expression (1577):
ARMC6, FKBP7, CLDN18, QRFPR, NDUFA9, TFDP2, NIFK, MIOS, RAPGEF3, ZNF287, LIF, NUDT7, KCNJ13, LOC101928220, FAM234A, ST13, NUMA1, ACSM2A, DNAJC1, ST7, LYRM9, DQX1, RPUSD4, FBXW9, MRS2,
FBXW10, TEDC2, S1PR2, TRIM17, MRPL17, ZSWIM7, MIEF1, FAM180A, LMAN2, DHRS3, EBAG9, GNAT3, KCNK13, DNER, ABCC10, WNT11, NOL10, ITPK1, CIMIP6, TSSK3, MRPL1, ANK1, CWC22, ADGRG3, LPAR4,
GLUD1, LPAR2, PFDN1, LRMDA, TMEM260, ZKSCAN8, ATG2A, CORO6, RCBTB1, HPDL, PTH1R, FBXL21P, TRMO, SLC31A2, ACE2, CCL20, ATM, JHY, RIOX1, SEC11C, FGFR3, PABIR1, RDH10, ZNF488, ENPP6,
C8orf82, TEAD1, LSAMP, PHOX2B, SLC39A1, DELE1, GPR39, STX17, TRAF3IP3, KRT23, EPM2A, SREBF1, PKN2, TAS2R39, ATAD2B, CLMP, ETV2, REM1, SRXN1, HOXC5, SERTAD1, ANKH, CASQ1, CCT8L2, PCYT2,
ITIH1, CRYBA2, ZFP42, ERCC6L, AUH, HMGCS2, ATL3, PITRM1, LCA5L, GUCA2A, CCDC63, ELK3, PDHA1, COL1A2, MRPS10, C12orf71, CKM, MAFB, IQCF1, SLC35F5, SEMA7A, SDS, CENPH, INHBB, PTGDS,
RTEL1, WDR43, CASZ1, SALL2, RASSF8, C16orf46, ACO2, RCOR1, HOXD8, AQP5, OPTN, RAB11B, MRPL13, OR11L1, ACOT12, KYAT3, CST9L, IFT70A, CYP4A22, GSTM5, OTUD7B, OLIG2, UQCRHL, NDUFB2, NSL1,
RAP2C, NEDD9, ZCWPW2, GPR176, TMX2, LIN37, DLX5, MAPK14, OR10P1, TRNAU1AP, CSF1, DNAJC19, CLEC6A, ACOX2, ANKRD60, RIMKLA, PSMC1, SEC13, IQCE, PDLIM4, TDRD9, DTX2, ITGA9, GCKR, BMPR1A,
LPXN, FADS6, PRKD3, MXD3, SUV39H2, VWC2, TRIM60, EEF2, RHOG, MAVS, AP5S1, TMEM101, DDX24, SCLY, GYPC, MTRR, GUK1, ITGA8, C1RL, ERCC3, FAM110C, F9, PARN, ADAMTSL5, FSAF1,
CFAP299, TFAP2A, CDH17, MTUS2, PPP2R1B, LRG1, NKAPL, TARS2, R3HCC1L, SACK1A, TLE5, PDSS1, CARD9, PSMA1, FRMPD1, SCAMP4, SLCO4A1, ITIH2, PPIG, ATP6V0A2, DIP2A, LILRB4, ZBTB26, CNST, ESM1,
GPR174, COIL, STK24, GPR150, KPTN, CCR5, SERPINF1, NCAPH, NAT2, ATF6, ZBTB48, MITD1, TBATA, TMEM245, NOL8, SLC25A11, MORC1, AFF3, GGACT, ZDHHC5, ANKAR, MATN3, TRIM3, LOC152586, ARHGAP15,
INO80C, PP2D1, TMEM98, SNAPC4, GPR119, MCRS1, FABP12, HGSNAT, NDP, RIBC1, ITM2A, FSTL3, PLLP, ADAM12, CDC37, RFX2, MAP1A, UBE2T, ORC3, ZNF605, BLTP2, MRPL18, AGBL3, SULT1C2, GCK,
ITGB7, PAG1, KCNJ10, SIGLEC1, TRPC7, PPARG, FST, SCRT1, PLAC8L1, MTHFD1L, IFNAR1, FRMD4A, REC8, GOLIM4, TRAF2, GTF2E2, GOT1, WDR55, NAGPA, UCP1, MUC13, SSPOP, CCDC54, C8B, ADAMTS4,
ZNF385A, CYP27A1, TSG101, CDNF, USP20, ERCC6L2, CCDC137, CCDC117, RHOT2, NIBAN2, MCRIP2, WDR91, PGPEP1, ZZEF1, MIXL1, EIF3G, CYYR1, ATP5PD, TCP11X2, LCP1, ATP6V1B1, NCR1, STAC2, REG3A, TREML2,
ARMH3, CREB5, CORO2A, MMRN2, STXBP4, RBKS, DNM1L, DSG1, CFAP65, ARL1, EMX2, ADAM18, ARL3, CYBA, GOLGA1, SLC35D4, PHPT1, GDF7, LYPD3, LAMC1, NEURL1B, TSSK1B, FERMT1, GOLPH3L, OLFML1,
INTS6L, ADGRF3, MRPS11, ARMC12, IL6, TMEM26, FFAR4, ACER2, TUSC1, PIGP, LMNB1, CCND3, DGKK, TNMD, TAX1BP3, C5AR2, MLLT1, TEX12, CD300E, BLVRB, COX6B1, SYCE3, UBE2W, NELL1, CARNS1,
CTBP1, PITX3, HIC1, FANK1, SLC75A1, MAGEB1, TNFRSF12A, SNX5, TPCN1, ADAM17, MRPL3, ITGB4, CSRNP2, SFXN4, NME8, MARCHF8, CCR2, OSR1, C15orf61, LOC81691, SFRP1, DAZ2, FBLN5, SHISAL2B, SSR4,
DENND2C, WLS, ARHGEF12, SMAD7, FAM120B, LKAAEAR1, ZBTB43, MAPK8IP2, ALDH6A1, PSMD12, INPP1, PLEKHM2, TIMD4, CD48, NXPH4, AHRR, LDAF1, TLE3, ADGRG4, ADORA2B, DCUN1D1, CYP2F1, DMAC2, RNASEH1, C1QA,
SYNRG, POU2F3, STARD13, GRK2, PKD2, DCXR, WASHC1, TOR1AIP2, GLTP, NOP53, DCAF4, RENBP, FSHB, SNX2, NOAZFP, NRXN1, CNOT2, ICE2, COPS8, NDUFV1, MREG, RASIP1, ACKR4, RAP1GAP2, ZKSCAN3,
ZNF658, RNF40, RANBP10, ABCC1, HOXA9, MYO1D, MMS19, MLST8, INSR, LIAT1, ZSCAN22, PSAP, LAPTM4A, ATP5F1A, PRXL2C, NPHP4, HCN1, MTARC1, MNMIP1, MOB3B, THYN1, SELENOP, TNFRSF1A, DVL3, TMEM232,
KRT5, CCDC13, CCR9, OSBP, NAA40, CD164, CASKIN1, PCOLCE, CCNO, KLHL12, NUDT17, CPAP, PPP4R1, EZR, TRIM71, SDHB, FKBP9, COX6B2, TBC1D7, NQO2, P4HB, IDH3A, TNFSF12, RUNX1, MTARC2,
NUDT9, OR51S1, APP, EDA2R, AQP7, DEPDC5, PRRG3, MS4A3, SYPL1, MRPS17, FNTB, CA7, NOTCH2, ADGRA2, CEP70, ACADS, NKPD1, TMEM218, TP53BP2, F2, USP54, ARID5A, EAF1, LIPG, ANKIB1,
SVEP1, GYS1, CHRAC1, C10orf62, TDRP, BCAM, LRRC39, SPSB3, GORASP1, KRT222, UPP1, CXCR5, ETFRF1, UBE2J1, SCARF1, ATF7IP2, SLC25A31, THBS1, HMCES, ELF2, MYH14, S100B, TTLL3, IRX1, ENTR1,
PDZK1, GSN, ATP1B2, TYMP, ATP5F1C, IRF9, WDR41, ATP4A, TNR, EPHX1, SF3A1, CCR3, NOL9, HDAC8, EFEMP2, MAP2K6, NOL11, CDK19, F2RL3, CEPT1, EXO5, COL9A3, CYSLTR1, PARP4, MCOLN3,
KIAA0513, SLC25A30, CLTB, NFE2L1, CUL2, RNASE6, FOXD1, TUT7, TGS1, MRRF, PPM1L, ABCF1, CNTD1, POLE2, LSM11, EPAS1, NDUFA7, HPSE, AS3MT, CREB3, OR52D1, PIGM, HAPLN2, SMYD4, AFG3L2,
MAP3K6, TFRC, CFB, SLC12A2, PRKRA, CDH3, MELTF, CASS4, FAM217A, CDC40, IL6ST, DNAJB9, NDUFB10, ACTR6, ENPP2, C18orf54, SGK1, MFAP4, NUDT21, IFFO1, SMARCE1, ING5, GLUL, EIF2A, SPMIP3,
ZFYVE1, LYSMD3, PYROXD1, TRPT1, FES, DTL, EDARADD, IL1A, MAP7, TRMT6, KANK2, KCNK7, FADS3, INIP, KYNU, PRXL2A, CYP3A5, RBP1, STIM1, OR6K2, SOAT1, TTC39B, LRRK1, ECRG4, FHIP2B,
POC1A, C1orf115, CCDC47, SCNN1B, SLC16A1, SLC35G1, C5orf15, NLRP3, MYO1C, METTL4, KIN, NRM, UGT2B10, SCP2, SULF1, P4HA2, CNTFR, SACK1H, APLP2, MPI, MCUR1, DNAJC15, HNF1A, KRT26, CERS2,
UNC13D, RANGAP1, S100A8, MARCHF3, PRMT3, LEP, CFAP54, FMO4, UTS2R, ADAM21, PTPRCAP, NAALADL2, ARIH2, ABCA6, INPP5J, UBE2A, CHIC2, EMILIN1, PLIN2, IGF2BP2, AGPAT4, NEK2, COL11A1, NHS, MPC2,
IFIT2, RSAD2, XRCC2, CISD1, HEPH, MIGA1, S100A16, CCR1, ACAA2, TINAGL1, DHRS1, AP5B1, FGF2, RRP9, FKBP14, DMRT3, CKB, RCC2, VAV2, GCM1, CCDC33, CHRNE, PIR, ALKBH1, PFKM,
TMEM41A, PKLR, OR52B4, C1orf116, LIM2, AHCYL1, PSMD2, PACS2, EXOSC2, CA3, LPAR5, PSMB6, PIPOX, INTS2, POMC, KLHDC10, HBP1, CDK5RAP3, ICAM2, ARHGAP1, EFCAB6, NAALAD2, IGF2BP3, FBXL15, KRT7,
PLEKHG6, DPPA5, ELOVL5, RHOQ, PARP16, ANKMY2, PRSS33, CFAP57, IL10RA, GPX8, ESAM, ARHGEF19, UACA, SLC35A3, TIGAR, ANKRD28, SLC6A18, NGDN, NELFB, ZGRF1, ANXA10, PSAT1, ABCB8, LRRC8A, TMCC3,
GSX1, FAM184A, MORC4, EYA2, PGBD1, ITGB8, GRB7, PLK3, CCP110, MED12, SLC39A12, PHLDB1, SLC2A5, LRRC1, KLC3, DGKQ, C5orf52, SLC35B2, NEMP1, RARA, BRF1, ASXL1, PLIN4, TRNP1, FGF6,
IQUB, EPN3, SSUH2, ELOA, SPAG1, TMEM177, SLC4A5, DDX25, PIEZO2, NIPBL, SLC27A1, ZDHHC23, RAG1, FBXO40, CCDC38, ZNRD2, NUP210, CXCR6, CD74, INF2, REEP5, SLC35B3, UBE2D2, YIPF6, NTRK1,
POU2F1, MEX3A, TSEN54, CDH26, GJC3, MED27, MACROH2A2, HIP1, COQ8A, UBXN10, KERA, NPAT, COL8A2, ATP1A4, ZC3H12D, ENTPD2, MARK4, RBM38, COX6A1, GLDN, CFAP91, MAPK15, OR2T1, NAB2, IRF1,
TMEM144, HNF1B, ARMC2, CIMIP5, PVALB, GPR156, CD82, TBC1D9, CCN5, PRPS1L1, CD22, CCDC85A, UNC13C, CCDC70, MIDEAS, PMP22, UBE2F, SPACA1, STEAP4, WDSUB1, HGH1, PIGV, GAS6, APBB3, PALM2AKAP2,
HECA, EIF5, BUB1, RNF207, ATP5MC3, CDC34, CYTL1, MME, PTPN6, NDUFS4, STEAP1, PHLDA2, MR1, PPFIBP2, ZHX3, ATP5PB, PAPOLA, STX1B, MMP20, GOSR1, CLDN2, SBK3, SYN3, OCLN, STIL,
RBM8A, SLC35D3, POMGNT2, IGSF6, PLPP7, IL2RG, RAD54L2, SEH1L, ZFP28, HAL, HUS1, SLC20A1, TMEM108, CLEC1B, NDE1, CFAP206, PDLIM2, EOGT, RAD23A, TSPO, TBC1D1, PSMD4, L3MBTL4, DCST1, SLC38A9,
PKN3, SPTLC1, GFPT2, ARHGEF2, GPX6, CNTN5, PLA2G7, CLDN11, ANAPC16, EFEMP1, PRDX2, SFXN5, CYP4F22, GPHB5, CMTM5, RCE1, N4BP3, OSGIN1, PIK3CG, SLC46A1, GAST, ACADSB, CCDC157, KCNQ4, SLC25A20,
TCEAL9, PDCL, YAE1, FMN1, KIF16B, ADGRF2P, ZNHIT6, LLPH, USPL1, RNASEH2C, MGP, SLC4A3, SDR9C7, FOXH1, GATM, KCNE2, PSENEN, ID1, LYAR, XRCC6, GRSF1, ANKS1A, ZNF383, GPCPD1, SP110,
TWIST1, SLC6A12, BNIP1, MTBP, ZDHHC9, STK39, RINL, TTC9, TMEM150B, CES4A, PATE2, TSFM, ASPA, TRPV4, CCNI, DIPK1C, ARHGAP44, CENPU, SNF8, LPP, EPHX4, HSF2, TCIRG1, ENTREP1, TPCN2,
NSUN5, ADA, RUSC2, SLC16A4, NDST2, OSBPL7, H2AJ, HSPA5, GFI1, CSDE1, SIRT5, DENND5A, UNC119B, NNMT, IRAK1, APOA4, CA2, STX18, KIAA1191, PDCD11, DHX29, EFCAB14, MTHFD1, C9orf78, SLC25A41,
MPPED2, TBC1D16, MIA2, CADM4, NID2, ZNF175, HS6ST1, SLC16A9, CCT8, NAT9, TTC23, PPIP5K2, TICAM1, TNS4, MYO1H, ZNF790, CDK6, NCKAP1L, ITGB3, HMBOX1, SLC22A14, AKTIP, MOBP, ECHDC1, TALDO1,
ATP2C1, FDX1, TMEM121B, CDO1, KAT2B, PGLS, VKORC1, OASL, SPATA6, CTNNA1, NTNG2, SPP1, ZNF518A, HSD17B10, MYOF, MYO7A, RALGAPA2, PGLYRP1, CES3, NMNAT1, SLC36A3, CNGA2, TCL1A, MCCC1, COL6A2,
KMT2A, OMA1, TAGAP, FBN1, DENND2B, DIPK1B, CSNK1G2, HYLS1, ADSS1, COASY, DPH2, FOXI1, FAM161A, FBRS, PSTPIP2, LYSET, ICOS, INPPL1, PLPPR1, MYH11, MAP1LC3B, SLC26A2, FOLR1, WDR86, SLC29A4,
REX1BD, PCGF5, SCX, KIF5B, RGMB, SOSTDC1, TRIOBP, BANF1, PRSS36, GPR37, FAM216B, HIGD1A, ZNF212, PLEKHG3, OSMR, FLT1, ATAD2, SLC35B4, POLR1F, ATP6V0A4, HMX2, ASGR2, ENTPD5, LGI2, OSTF1,
ENPP5, FADS2, KLRD1, RPF1, UCK1, TMEM266, MMP19, POLR3C, CDHR1, ZCCHC8, MYSM1, SPHKAP, ANGPT2, SERINC4, COQ5, SCN11A, CLIC5, TCP11L1, PTCD3, MEF2B, DUSP13B, SF3B5, VAMP1, RASA4, SSTR3,
TMEM132C, MZB1, NAF1, ADGRA3, WDR36, RBM15B, TERT, HEG1, GLIS3, OCA2, CKAP2, MED29, RNASEH2A, NDRG3, MDGA1, PRSS56, GPR68, CNOT8, FAM78B, PLA2G2C, FASN, FCMR, SNX8, ANKRD16, CDCA7,
TCAIM, PROZ, CCHCR1, ZC3H12B, KDM5C, ANXA5, BTD, C12orf60, APOM, FGF5, MPP7, HGFAC, TSR2, ALPK1, SOX17, LRAT, ANXA9, C5orf34, UBE2G1, FETUB, ESRP2, EVI2A, COPE, SOD3, ZNF764,
TKTL1, SEPHS2, TFEB, MAG, ADCK2, RPAP2, GUCA1B, IMPA2, STK32A, ASB5, PABPN1L, HEXIM1, SPAG7, HABP2, NME3, AMOTL2, SCN8A, MGME1, FCGRT, MUS81, INHBA, AARS1, GBP7, IL9R, TTYH2,
EEF1AKMT2, SYVN1, RMI1, ZNF638, UCP3, CILK1, CGRRF1, AFAP1L1, FANCM, TMEM237, TBC1D10A, ZNF416, FGF1, PLCD4, ZYX, TAS2R14, NDUFS8, CLIC4, PRCC, DCTD, STON1, FZD4, ADCY10, NFKBIZ, ADRB2,
KIF9, BOP1, PLAAT3, PARP9, FMO5, PLAAT5, FRMD5, YRDC, MYO1E, TSPAN2, SLC5A6, GALM, SAMD7, CP, PBXIP1, TOR3A, GJB6, EFNB1, CYTIP, MRPL33, LPAR3, SCUBE3, SH3BP5L, ABCB7, MICAL2,
HES6, SERPINA5, ACSM3, NFKBIE, SNAI1, APOA2, VCPIP1, SSTR1, OLFML2B, LGR6, COX7A1, DAAM2, TNS2, DNAJB12, BGN, KLHL25, ABCA4, HOXB2, WFDC2, UCHL5, DRC9, PSMB3, CDH7, SAMSN1, MRGPRX3,
VILL, LMCD1, SATB1, TMEM63A, HCN2, RAD54L, PHF23, CEMIP, TMEM95, MAD2L2, CLDND2, SLC25A19, NEK6, PPHLN1, FBH1, ZNF566, EIF4E, PSMD13, CAB39L, TVP23A, BRD2, SCYL2, GAS2, PTBP3, UBE2I,
G6PC3, USF2, FAF1, FAM89A, FAM120A, PRAM1, TMEFF1, LRRC26, ALOX5AP, CSRNP1, RBFA, GJA1, ACE, TMEM50B, OARD1, ASAH1, CCR6, SLC25A39, SRMS, WASHC4, NHLRC2, VASH2, NRAP, MNT, YWHAG,
PGCKA1, MAP3K8, CDR2L, CHCHD6, CLDN1, HOGA1, PROM2, PLBD2, ST8SIA6, DCAF17, CPA6, LETM1, FBXO27, ENPEP, SLC2A3, WSCD1, ITIH5, NACA, BMPR2, ZFYVE26, MEGF6, FBXO5, TXN, PAICS, LAMP1,
VNN1, BCL2A1, CCPG1, SLC18A1, RASGRP4, CYP39A1, ST3GAL3, FBXW5, PSMB7, ASB2, CALR, ARID1A, PRDM9, GNL3, BBC3, NIBAN1, RTL4, PTGIR, FAM20C, NOTUM, ZNF580, DTNBP1, PRR15, ADAT1, ARMH1,
LMX1B, ANLN, RPL28, PAX9, RNF146, SPRR3, TNFAIP8, VPS16, OTOL1, ECE1, SHMT1, CHST4, NT5DC2, NKG7, ZP1, LOXL4, SMOX, IQSEC3, PCF11, HIGD2A, OTOP2, DMGDH, SLC2A10, COTL1, BACC1,
BCAP31, MMP14, RAPGEF5, RNASE11, GMPR2, DHRS7, STAT5A, FHL5, FAM78A, BST1, HRAS, SLC15A3, OR52J3, LRP5, PLA2G10, AGA, ALS2CL, KNG1, HELB, TLX1, LPCAT3, CSRP1, SLC22A4, ETNK2, EPB42,
NADK2, PDHX, LIPE, MPL, IL1R1, BAMBI, JPH2, DXO, SYT13, SLC38A10, DHX40, PACSIN2, STAP2, LAMA3, CSAD, ABHD3, PYGM, PIN1, SAA1, COL1A1, CD6, SERINC5, RBMX, TRIM38, MICALL1,
HES3, RAI2, SBSN, ROBO4, HPGD, ADAMTS1, CLCA1, SMPD1, DCAKD, MCM2, LRIG2, TPK1, SLC44A1, ZNF25, TAF4B, CHCT1, MSH4, ATG16L2, PPM1B, ASB6, ANKRD65, SRFBP1, DAAM1, LRIG3, CD28,
ERI2, PHF21B, GJA8, CYP2C8, VTN, MBD1, YWHAZ, RBM45, TMEM54, UBAC1, CFAP119, RAX, VPS26B, PLEKHH1, MBP, NAT1, CLHC1, NT5M, SH2B1, STK4, EHD4, AQP4, RBSN, ZNF474, KCNA1,
ACY1, TRAPPC14, LRRC14, C3AR1, CHST14, UQCR11, ENG, EPB41L3, PDK4, TRPM3, ART4, RXRG, KATNB1, BBOF1, RTP1, NDUFC2, COL4A4, GLRB, MSR1, ARHGAP25, PDS5B, DRD5, IFT52, PANX2, LZTS2,
EPX, RPS6KA2, RNF13, MRC2, ARL11, COBLL1, NCKAP5, DNM3, CBLB, ALKBH5, EIF4G2, NKIRAS1, SH3BP5, MAPK1IP1L, PHKB, SNCB, NELFE, TERB1, F13A1, VPS52, LCAT, MAPK6, ELK4, HDAC1, PTPRT,
RETREG3, ETV6

Low expression (60):
PEX6, PODNL1, ZMYM4, NT5C, PTK6, RARG, OMP, ROCK1, JPT1, PPCDC, LRRC63, SMARCA4, STRN4, PPP1CA, SGSM2, BCORL1, NCAPH2, TWIST2, C10orf90, FBXO41, CSTF2T, PCNP, MYO3A, PYY, CPNE1,
SCN2A, GPA33, CGA, MYLIP, CNTN6, GPR107, PBRM1, BRD3, MECP2, HOXC8, ZNF23, WAC, TYW3, ECD, GP1BB, GRB2, RTKN2, RAB40B, SAG, C9orf43, BRD9, PIK3IP1, PTBP2, TMPRSS3, SHANK3,
CD2AP, SLC30A1, GPR142, ADAMTS19, URI1, LASP1, MTMR4, ALX4, GAP43, SPRN
